# SR9011

Organism: Homo sapiens
Source: DGIdb

Targets (4):
- HRAS (HRas proto-oncogene, GTPase): JAX-CKB
- NR1D1 (nuclear receptor subfamily 1 group D member 1): agonist; DTC, GuideToPharmacology
- NR1D2 (nuclear receptor subfamily 1 group D member 2): agonist; GuideToPharmacology
- NR1H3 (nuclear receptor subfamily 1 group H member 3): DTC
